Organism: Homo sapiens
Source: DGIdb

Targets (6):
- GLS (glutaminase): DTC
- KDM4A (lysine demethylase 4A): DTC
- POLH (DNA polymerase eta): DTC
- POLI (DNA polymerase iota): DTC
- POLK (DNA polymerase kappa): DTC
- WRN (WRN RecQ like helicase): DTC

Compound: 2,3,4-TRIHYDROXYBENZOPHENONE
